GO term: methyl-branched fatty acid metabolic process
Species: Macaca mulatta
Database: Gene Ontology annotations
Description: The chemical reactions and pathways involving methyl-branched fatty acids, aliphatic monocarboxylic acids with methyl branches on the main chain.
Identifier: GO:0097089
Synonyms: methyl-branched fatty acid metabolism
Parent terms: is a fatty acid metabolic process
Child terms with annotated genes: phytanic acid metabolic process (2)
Aspect: biological process
Evidence codes: IEA electronic annotation

Genes annotated directly (3):
- PHYH (phytanoyl-CoA 2-hydroxylase): involved in, IEA
- SLC27A2 (solute carrier family 27 member 2): involved in, IEA
- HACL1 (2-hydroxyacyl-CoA lyase 1): involved in, IEA

Further genes annotated to more specific terms (1):
- ABCD3 (ATP binding cassette subfamily D member 3)
